# ZNF546 (zinc finger protein 546)

Organism: Homo sapiens
Source: ChEA3 tissue library, prostate
Content: genes co-expressed with the factor in samples of this tissue

Co-expressed genes (300):
ZNF829, ZNF283, ZNF674, ZFP14, ZNF382, ABRAXAS1, ZNF268, ZNF566, GPR155, ZNF891, DLEU1, DMAC2L, FRRS1L, ZNF573, ZNF280D, ZNF713, C2orf81, ZNF529, ZNF431, TRIM72, IKZF3, ZNF788P, ZNF383, ZNF766, TSPAN10,
FAM227A, ZNF426, ZNF611, GPLD1, ZNF506, SLC28A2, PGBD4, ATP6V0A2, DTWD1, ZBTB25, ZNF554, ZNF774, ABCC9, ZC3H6, ZNF493, TEX9, ZNF667, ZNF557, RP11-551L14.4, NANOG, RPS6KA5, HYCC2, FAM221A, ZNF793, ZFP82,
ZNF26, CTD-2245F17.3, ZNF37A, TRMT9B, FRA10AC1, ZNF234, CACNA1A, WHAMMP3, ZNF850, ZNF527, SLC60A2, SLITRK5, ZDHHC15, TYW5, ZNF548, CTCFL, ZNF320, PCDHB1, SMAD2, PLEKHA5, C5AR2, CRYBB2P1, ZNF570, ZNF347, CTD-2026D20.3,
KRABD5, RP11-307A17.2, NPFFR1, RNF125, MED28, HERC2P5, FAM227B, AC156455.2, AGO3, FAM47E, USP8, HERC2P8, KIF6, NKAP, DNAL1, AMN1, ZNF225, BCAS4, KATNAL2, KIR3DX1, GABPB2, CCR4, ZNF549, ZNF660, TMEM266,
SLC24A1, ZBTB8B, AP4S1, LRRC57, MBD5, CD226, ZNF8, ZNF785, ATAD2B, NCBP3, NIBAN3, ZNF470, CTD-2554C21.2, ABCA6, ZNF124, CCDC171, DNAAF4, WHAMMP2, SAG, ZNF345, SVOP, CATSPER2, ZNF708, PAAF1, ZNF519,
SPATA17, MPV17L, COL28A1, ZNF333, ZNF70, ADH4, ZNF568, FCAR, PLA2G4C, POU5F2, RP11-286N22.8, PTGES3L, TMEM67, THAP6, PCDHA4, TRMT10B, HLA-DQA1, RAD51D, MDM4, ZNF44, SSTR2, GPR82, ZSCAN5A, CEP112, ASPA,
SLC25A16, FAM186A, MTO1, SLFN12L, ZNF483, CYB5R5, WDR31, ZNF675, PPP5D1P, DRC8, ZNF791, USP49, SLC35E3, ALG11, SCIMP, TESPA1, PDE4C, PDZD7, RYR3, NEDD4, ABCA9, ZBTB8A, FBXO24, ZNF37BP, ZNF665,
SCAND2P, THUMPD1, CYP3A43, SPEF2, ZNF169, C4orf36, MLANA, DNAAF1, MCF2L2, ZNF562, FAM241A, ORC4, ODF2L, LRMDA, RP11-111M22.2, ALG14, RP11-646I6.3, CHRNA7, SLC5A5, DISP2, NRDE2, ERCC4, NEK5, GOLGA8R, OLA1P3,
SFXN2, MINDY2, GPALPP1, GALR1, CA5A, ZNF556, SLC27A5, ZNF19, RPP14, PPP2R2B, BBIP1, ETFBKMT, IGFL4, RP11-583F2.1, SIGLEC10, CORIN, ESR2, SLC35A3, MACROD2, MEFV, TAC4, CCDC30, ZNF780B, SBF2, SLC7A14,
MAGI2, CDC20B, ZKSCAN3, TMEM192, CHST12, SGK3, NPAP1, SCAI, EFCAB11, FBXL20, MYCBPAP, RP11-44D5.1, SLC2A11, PUS7L, WDPCP, ZNF141, CCDC66, RPAP2, ZNF567, ZNF844, RP11-455G16.1, KLHL33, USHBP1, RSKR, MIPOL1,
HYKK, FOXL2NB, ZNF101, ZBTB37, ZNF670-ZNF695, LINC02210, DYNAP, LTO1, CCDC148, TCF23, ITK, GSG1, CCDC122, P2RX5-TAX1BP3, GPR137C, CFAP92, ZNF273, ACBD7, TAF8, ZNF233, NOPCHAP1, ICA1L, HCAR1, HINFP, ZC3H12D,
CATSPERG, TPH2, RRN3P3, ANKS4B, MYO15A, MAPKAPK5, ACTR3C, SREK1, WTIP, CEP43, RP11-586D19.1, SFT2D2, TSLIG3C, EPC1, DNAJC24, MORC4, POU2F1, LRP2BP, KLRD1, ZNF200, FSIP2, DCDC1, RP11-849H4.2, RP11-74M13.4, NOTCH2NLA
